Compound: CMPD101
Species: Homo sapiens
Database: Probes & Drugs

Targets (17):
- GRK1 (G protein-coupled receptor kinase 1): biochemical pActivity 5.51; cellular pActivity 5.51
- GRK2 (G protein-coupled receptor kinase 2): inhibitor; biochemical pActivity 7.27; cellular pActivity 5.0
- GRK3 (G protein-coupled receptor kinase 3): inhibitor; biochemical pActivity 7.49
- GRK5 (G protein-coupled receptor kinase 5): biochemical pActivity 5.64
- GRK7 (G protein-coupled receptor kinase 7): biochemical pActivity 4.6
- PRKCA (protein kinase C alpha): biochemical pActivity 5.09
- PRKCB (protein kinase C beta): biochemical pActivity 5.09
- PRKCD (protein kinase C delta): biochemical pActivity 5.09
- PRKCE (protein kinase C epsilon): biochemical pActivity 5.09
- PRKCG (protein kinase C gamma): biochemical pActivity 5.09
- PRKCH (protein kinase C eta): biochemical pActivity 5.09
- PRKCI (protein kinase C iota): biochemical pActivity 5.09
- PRKCQ (protein kinase C theta): biochemical pActivity 5.09
- PRKCZ (protein kinase C zeta): biochemical pActivity 5.09
- PRKD1 (protein kinase D1): biochemical pActivity 5.09
- PRKD3 (protein kinase D3): biochemical pActivity 5.09
- ROCK2 (Rho associated coiled-coil containing protein kinase 2): biochemical pActivity 5.85
